Organism: Homo sapiens
Source: Enrichr library Rummagene signatures
Set type: gene sets mined from supplementary tables of open-access papers
Resource: https://rummagene.com/

Labelled down (126):
- ABCA13 (ATP binding cassette subfamily A member 13)
- ABHD8 (abhydrolase domain containing 8)
- ADAP2 (ArfGAP with dual PH domains 2)
- ADGB (androglobin)
- ADGRB3 (adhesion G protein-coupled receptor B3)
- ADRA1B (adrenoceptor alpha 1B)
- AK7 (adenylate kinase 7)
- AK9 (adenylate kinase 9)
- AKAP14 (A-kinase anchoring protein 14)
- AMIGO3 (adhesion molecule with Ig like domain 3)
- ANKFN1 (ankyrin repeat and fibronectin type III domain containing 1)
- ARHGEF5 (Rho guanine nucleotide exchange factor 5)
- ARMC2 (armadillo repeat containing 2)
- ART4 (ADP-ribosyltransferase 4 (inactive) (Dombrock blood group))
- BAMBI (BMP and activin membrane bound inhibitor)
- BLK (BLK proto-oncogene, Src family tyrosine kinase)
- CA2 (carbonic anhydrase 2)
- CACNA1E (calcium voltage-gated channel subunit alpha1 E)
- CACNB2 (calcium voltage-gated channel auxiliary subunit beta 2)
- CALD1 (caldesmon 1)
- CAV1 (caveolin 1)
- CCNA1 (cyclin A1)
- CEBPB (CCAAT enhancer binding protein beta)
- CFAP58 (cilia and flagella associated protein 58)
- CLCN1 (chloride voltage-gated channel 1)
- CORO2A (coronin 2A)
- CPED1 (cadherin like and PC-esterase domain containing 1)
- CRYBA4 (crystallin beta A4)
- CYTH4 (cytohesin 4)
- DLG2 (discs large MAGUK scaffold protein 2)
- DNAI4 (dynein axonemal intermediate chain 4)
- DOK2 (docking protein 2)
- DSCAM (DS cell adhesion molecule)
- EVA1A (eva-1 homolog A, regulator of programmed cell death)
- F13A1 (coagulation factor XIII A chain)
- F7 (coagulation factor VII)
- FAH (fumarylacetoacetate hydrolase)
- FAM3B (FAM3 metabolism regulating signaling molecule B)
- FAM3D (FAM3 metabolism regulating signaling molecule D)
- FBLN5 (fibulin 5)
- FHL5 (four and a half LIM domains 5)
- GABRA4 (gamma-aminobutyric acid type A receptor subunit alpha4)
- GABRB3 (gamma-aminobutyric acid type A receptor subunit beta3)
- GABRG3 (gamma-aminobutyric acid type A receptor subunit gamma3)
- GABRP (gamma-aminobutyric acid type A receptor subunit pi)
- GALNT9 (polypeptide N-acetylgalactosaminyltransferase 9)
- GAREM2 (GRB2 associated regulator of MAPK1 subtype 2)
- GPC3 (glypican 3)
- GPR146 (G protein-coupled receptor 146)
- GRIN2B (glutamate ionotropic receptor NMDA type subunit 2B)
- GRM3 (glutamate metabotropic receptor 3)
- GSC (goosecoid homeobox)
- GSC2 (goosecoid homeobox 2)
- HGD (homogentisate 1,2-dioxygenase)
- HHEX (hematopoietically expressed homeobox)
- HNMT (histamine N-methyltransferase)
- HRH3 (histamine receptor H3)
- IL22RA1 (interleukin 22 receptor subunit alpha 1)
- ITGB5 (integrin subunit beta 5)
- KCNC2 (potassium voltage-gated channel subfamily C member 2)
- KLHDC7A (kelch domain containing 7A)
- KLHL32 (kelch like family member 32)
- MARVELD3 (MARVEL domain containing 3)
- MAT1A (methionine adenosyltransferase 1A)
- MB (myoglobin)
- MBOAT1 (membrane bound glycerophospholipid O-acyltransferase 1)
- ME1 (malic enzyme 1)
- MECOM (MDS1 and EVI1 complex locus)
- MOV10 (Mov10 RNA helicase)
- MYOM3 (myomesin 3)
- MYT1 (myelin transcription factor 1)
- NEB (nebulin)
- NEFM (neurofilament medium chain)
- NEUROD1 (neuronal differentiation 1)
- NHLH1 (nescient helix-loop-helix 1)
- NKX2-8 (NK2 homeobox 8)
- NME1 (NME/NM23 nucleoside diphosphate kinase 1)
- NOL4 (nucleolar protein 4)
- NRG2 (neuregulin 2)
- NTN1 (netrin 1)
- NYAP2 (neuronal tyrosine-phosphorylated phosphoinositide-3-kinase adaptor 2)
- ODF2L (outer dense fiber of sperm tails 2 like)
- PDGFB (platelet derived growth factor subunit B)
- PDLIM3 (PDZ and LIM domain 3)
- PPM1J (protein phosphatase, Mg2+/Mn2+ dependent 1J)
- PPP1R9A (protein phosphatase 1 regulatory subunit 9A)
- RAB38 (RAB38, member RAS oncogene family)
- RAX (retina and anterior neural fold homeobox)
- RBM44 (RNA binding motif protein 44)
- RDH10 (retinol dehydrogenase 10)
- RFX4 (regulatory factor X4)
- SACK1F (scaffolding CK1 anchoring protein F)
- SAMSN1 (SAM domain, SH3 domain and nuclear localization signals 1)
- SHH (sonic hedgehog signaling molecule)
- SLC22A16 (solute carrier family 22 member 16)
- SLC24A2 (solute carrier family 24 member 2)
- SLC35F4 (solute carrier family 35 member F4)
- SLC46A3 (solute carrier family 46 member 3)
- SLC6A2 (solute carrier family 6 member 2)
- SNAP91 (synaptosome associated protein 91)
- SPEF2 (sperm flagellar and cilia associated 2)
- SPTBN5 (spectrin beta, non-erythrocytic 5)
- SSTR2 (somatostatin receptor 2)
- ST18 (ST18 C2H2C-type zinc finger transcription factor)
- STMN2 (stathmin 2)
- SYNDIG1 (synapse differentiation inducing 1)
- SYNDIG1L (synapse differentiation inducing 1 like)
- SYT14 (synaptotagmin 14)
- SYT4 (synaptotagmin 4)
- TAGLN3 (transgelin 3)
- THY1 (Thy-1 cell surface antigen)
- TMEM132B (transmembrane protein 132B)
- TMEM163 (transmembrane protein 163)
- TMEM196 (transmembrane protein 196)
- TMPRSS11D (transmembrane serine protease 11D)
- TOGARAM2 (TOG array regulator of axonemal microtubules 2)
- TRPM6 (transient receptor potential cation channel subfamily M member 6)
- TRPV2 (transient receptor potential cation channel subfamily V member 2)
- UNC5A (unc-5 netrin receptor A)
- UPB1 (beta-ureidopropionase 1)
- VCAM1 (vascular cell adhesion molecule 1)
- VIT (vitrin)
- VWA3B (von Willebrand factor A domain containing 3B)
- WDR17 (WD repeat domain 17)
- XK (X-linked Kx blood group antigen, Kell and VPS13A binding protein)
- ZAP70 (zeta chain of T cell receptor associated protein kinase 70)

Gene list: PMC5728719-elife-28415-fig2-data1.xlsx-13 Leader V 15 Leader DE Dn txt-Name
Study: PMC5728719
